Gene set: HP_ABNORMAL_DENTAL_PHYSIOLOGY
Species: Homo sapiens
Database: MSigDB 2026.2.Hs, Human Phenotype Ontology
Description: Abnormal dental physiology. A functional anomaly of one or more teeth. []
Exact source: HP:0020354

Members (288):
ABCA5, ACP5, ADAMTS3, ADAMTSL1, ADNP, AEBP1, ALPL, AMER1, AMMECR1, ANAPC1, ANKH, ANTXR1, APC, APC2, ARHGAP29, ARHGEF38, ARID1A, ARID1B, ARID2, ARSB, ATP6V0A2, ATP6V1B2, BCL11B, BCOR, BMP4,
BRD4, C1R, C1S, C2CD3, CA2, CAMK2B, CAT, CBFB, CCBE1, CCDC8, CDH1, CDH11, CEP120, CHD6, CHD7, CHST3, CILK1, CLCN7, CLPB, COBLL1, COL3A1, CPLX1, CREBBP, CRTAP, CSTB,
CTBP1, CTNNB1, CTSC, CTSK, CUL7, CYP27A1, CYP27B1, CYP2R1, DHCR7, DKC1, DLG1, DLX4, DMP1, DNA2, DNAJC21, DPF2, DPH1, DPYD, DSP, DVL1, DYNC2LI1, EDA, EDA2R, EDAR, EDARADD,
EDNRA, EFL1, EHMT1, ELANE, ELMO2, ENPP1, EP300, ERCC1, ERCC4, ERCC6, ERCC8, EVC, EVC2, FAM111A, FAM20A, FAM20C, FAT4, FBXO22, FERMT1, FGD1, FGF3, FGFR1, FGFR2, FIG4, FLNA,
FLNB, FOSL2, GDF5, GFI1, GHR, GINS3, GJA1, GLI1, GLI3, GNAS, GNB2, GREM2, GRHL2, GTF2H5, HDAC4, HDAC8, HOXD13, IDS, IFIH1, IGF1, IKBKG, IL11RA, IL6ST, INSR, INTU,
IRF6, ITGB4, ITPR3, JUP, KAT6B, KCNH1, KCNJ2, KCNJ5, KCTD1, KDF1, KDM6A, KIF7, KMT2C, KMT2D, KRT14, KRT16, KRT17, KRT6A, KRT6B, LAMA3, LEF1, LEMD2, LETM1, LMNA, LONP1,
LRP4, LRP6, MAP3K7, MAU2, MED16, MIA3, MID1, MKS1, MMP2, MSX1, MYSM1, NAA10, NDUFB11, NECTIN1, NEK1, NELFA, NFIX, NIPBL, NOTCH2, NPHS1, NSD1, NSD2, NTRK1, OBSL1, OCRL,
OSTM1, P4HB, PAPPA2, PARN, PAX9, PDE4D, PDGFRA, PDGFRB, PIGA, PIGF, PIGG, PIGL, PIGT, PIK3CA, PIK3R1, PLEKHM1, POLR3A, POLR3B, PORCN, PRKACA, PRKACB, PRKAR1A, PRKD1, PTCH1, PTH1R,
PTHLH, PUS7, RAB23, RAD21, RAI1, RBM28, RECQL, RECQL4, RHOA, RIC1, RNU5B-1, ROR2, RPS6KA3, RSPO1, RUNX2, SASH1, SATB1, SBDS, SEC23A, SEC24D, SEMA3E, SETBP1, SFRP4, SH3BP2, SH3PXD2B,
SLC13A5, SLC1A2, SLC29A3, SLC35C1, SLC37A4, SLC39A13, SMARCA4, SMARCB1, SMARCC2, SMARCD1, SMARCE1, SMC1A, SMC3, SMCHD1, SNX10, SNX14, SOX11, SOX4, SP7, SPECC1L, SRCAP, SRP19, STAT3, STX16, SUMO1,
SUOX, SUPT7L, TBC1D24, TCF4, TCIRG1, TEKT3, TERC, TERT, TFAP2B, TGFA, TGFB1, THRA, TINF2, TM2D3, TNFRSF11A, TNFRSF11B, TNFSF11, TONSL, TP63, TRAF6, TRIO, TRIP11, TRPS1, TWIST2, UBR1,
VAC14, VARS1, VDR, VPS4B, WDR26, WNT10A, WNT10B, WNT5A, ZBTB7A, ZEB2, ZFX, ZMPSTE24, ZSWIM6
